Organism: Caenorhabditis elegans
Source: Alliance of Genome Resources disease annotations
Evidence codes: IEA electronic annotation

Associated genes (1):
- mff-2 (Mitochondrial fission factor): implicated via orthology, IEA based on MFF (Hsa)

Disease: encephalopathy due to defective mitochondrial and peroxisomal fission 2
A syndrome characterized by delayed psychomotor development, severe hypotonia with inability to walk, microcephaly, and abnormal signals in the basal ganglia that has material basis in homozygous or compound heterozygous mutation in the MFF gene on chromosome 2q36.
Identifier: DOID:0060994
Synonyms: EMPF2; Leigh-like basal ganglia disease-optic atrophy-peripheral neuropathy syndrome; MFF-RELATED CONDITION; MFF-related encephalopathy due to mitochondrial and peroxisomal fission defect
Parent terms: is a autosomal recessive disease; is a Encephalopathy due to Defective Mitochondrial and Peroxisomal Fission
